Relations of Homo sapiens HK2 in MSigDB transcription factor motif sets, through Pathway Commons

HK2 has its expression controlled by AHR; E4F1; EGR1; EGR2; EGR3; PAX4; PCBP1; SREBF1.